Organism: Homo sapiens
Source: Probes & Drugs

Targets (19):
- ADRA1A (adrenoceptor alpha 1A): biochemical pActivity 4.86
- CHRM1 (cholinergic receptor muscarinic 1): cellular pActivity 4.78
- CISD1 (CDGSH iron sulfur domain 1): biochemical pActivity 5.14
- CYP1A2 (cytochrome P450 family 1 subfamily A member 2): biochemical pActivity 4.9
- CYP2C8 (cytochrome P450 family 2 subfamily C member 8): biochemical pActivity 4.02
- CYP2C9 (cytochrome P450 family 2 subfamily C member 9): biochemical pActivity 5.2
- FABP1 (fatty acid binding protein 1): biochemical pActivity 5.73
- HTR2B (5-hydroxytryptamine receptor 2B): cellular pActivity 5.36
- LPL (lipoprotein lipase): activator
- PPARA (peroxisome proliferator activated receptor alpha): agonist; biochemical pActivity 4.23; cellular pActivity 4.58; drug target
- PPARG (peroxisome proliferator activated receptor gamma): cellular pActivity 4.17
- RORC (RAR related orphan receptor C): biochemical pActivity 4.7
- SLC22A8 (solute carrier family 22 member 8): inhibitor
- SLCO1B1 (solute carrier organic anion transporter family member 1B1): inhibitor; cellular pActivity 4.96
- SLCO1B3 (solute carrier organic anion transporter family member 1B3): inhibitor; cellular pActivity 5.15
- SLCO2B1 (solute carrier organic anion transporter family member 2B1): inhibitor
- SMN1 (survival of motor neuron 1, telomeric): biochemical pActivity 5.35
- TSHR (thyroid stimulating hormone receptor): biochemical pActivity 4.8
- TTR (transthyretin): biochemical pActivity 7.0

Compound: GEMFIBROZIL
